Organism: Homo sapiens
Source: Harmonizome dataset Achilles Cell Line Gene Essentiality Profiles
Set type: cell line
Association: gene-cell line associations by sensitivity of cell line to gene knockdown
Measurement: relative cell proliferation

Increased fitness (159):
CNGB3, RNF40, OR7C2, ZNF197, SP8, POLR2K, CHN1, ACAT2, ZNF576, TYROBP, ETV7, URI1, SLC2A9, SYNJ2, HNRNPC, LBP, B3GNT4, UGT2B4, PPP1R3A, RPS19, HPD, ITGA2B, PEDS1, DHX8, ZNF585A,
TEAD2, PYROXD1, GPR151, RAB11FIP5, MNT, PDGFRA, FXYD1, CLXN, ZNF57, IRAG2, ZNF800, ZNF12, MTM1, MMP19, SKAP1, PIK3C2G, MAP2, GJA9-MYCBP, DPP6, TCEA3, ABL1, ZNF684, PRDM16, KCNV1, ST6GALNAC2,
PPP1R3F, GNAT1, MTMR1, ZNF462, GAMT, IARS1, FOXM1, BEGAIN, COX7B2, IFNA2, UGT2B28, BTF3P11, APOM, ERF, TLE3, EMD, MRM3, AKR1E2, ZNF77, LMO7, CDKL4, IFNA8, KLK1, OR6B3, ADAMTS18,
SDS, METRN, HCN1, OR1N2, NPC2, EFCAB3, PPID, SLC19A2, AKR1B1, IFT20, KCNJ11, TERF1, UNKL, PLA2G6, UGCG, RRM2, RPSAP9, DCHS2, PRICKLE1, SIX6, PRKAB2, CAB39, KCNN2, HSD3BP4, ATP6V1H,
DUXA, LOC100508408, FPGS, MAPKAP1, TFAP2C, RPS29, DDX5, RSPH1, GUCY2C, SLC10A6, PBX2, GSK3A, COXFA4L2, EME1, NELL1, OR2G3, LANCL2, ATP6V0A1, SUPV3L1, ZNF239, ZNF449, PIAS3, CDKL1, PEG3, TOP2A,
NEIL2, MYBPH, DKK3, ICAM4, CCNC, WNK3, XBP1, LAMA3, NEUROG2, KCTD6, APOO, HSF1, AQP3, HYOU1, RHOA, RSPRY1, GALNT6, PPP1CA, ZP3, PCDHA10, THOP1, NFAT5, MTNR1B, BCL2L13, ZNF230,
NECTIN2, NME1, GPR183, ELF5, SPARC, ZNF692, ATP5F1A, OAT, KARS1

Decreased fitness (196):
CD3G SNRNP27 GABRQ PAQR8 KRT79 UBE2J1 MAN1A2 ENPP3 GNB1L CKS2 TNS1 POLRMT FOXE3 KRT75 MUL1 PVR NR0B2 SCRT1 METAP1 GPR15 DEFB1 SPINK4 HBG1 UBL4B S1PR3
PCDH11X STAT3 AVIL KRT6C SLC30A8 BHMT2 EAF2 FBXL20 TPM3 AQR ABCB1 HMGCS1 CYP2A6 EIF3J DMRT3 AGBL3 EIF2B1 ASL DTX3L ZNF461 WFDC12 IK GUCA2A TXNDC15 ZNF100
SLC18A2 LOC93432 KRT6A OR10R2 SEM1 TAS2R9 HPGDS SEMA7A RXFP4 RAB20 MRRF LRRFIP2 ALG1L2 SPTLC2 TFRC CD84 ACTR6 VRK3 BCAP29 STEAP3 UROD NAPEPLD UBE2D2 GRB10 PTGES3
CDH3 PSMC2 CYSLTR1 MAGI1 SLITRK4 PDCD1LG2 ARHGAP1 C11orf24 DIDO1 PCDHGA11 ZNF208 POLR1B SLC12A6 CNGB1 METTL4 ATP13A2 XYLT2 MAN2A1 SSTR2 RGS9 PRDX3 IFT57 ZNF676 PPFIBP1 SBNO1
EXOSC2 VHLL LPGAT1 MMP15 ZNF135 SLC6A20 LOC256374 BRD2 IDI1 P3H1 PRKCE IL21 DHX29 POLR2J ZNF107 LIG3 ZRANB1 EIF2B4 SLC25A15 MRPL12 GTSE1 GH1 MC5R CCNI AXIN2
WDR11 ZP2 GLE1 PEX3 PAN2 AIFM1 RNF145 TRIM31 OR1B1 ZNF250 GCLM ZNF454 PIGK RBM47 ANTXR2 CHRNB1 ZNF213 HSPE1-MOB4 TSHZ2 SIRT1 PPTC7 PAQR5 CPPED1 KRT12 AGAP2
ZNF211 INHBA GPR107 WDR83 EPHA6 PIK3CD LEP HTR6 FBXW7 SLC7A2 FBXO5 GRIN1 BST1 CYP2A13 GAP43 ATIC XRN2 VPS26A GIT2 OR10A2 PHACTR4 GPS1 ATP5F1EP2 USP7 TRPM3
MAN2B2 AGPAT3 VPS37A HOXC13 ARPIN-AP3S2 PRKY ZFP64 ZNF780B HNF1B DSCAML1 RYBP NRIP3 CENPN ZBTB26 CES1 BMPR1A RASGRP3 TRIM41 SLC31A1 ANXA4 MPPE1

Gene list: RMGI
Human tumor cell line from ovarian mesonephroid adenocarcinoma. (BRENDA Tissue and Enzyme Source Ontology, BTO_0004930)
